Organism: Xenopus laevis
Source: Alliance of Genome Resources disease annotations
Evidence codes: IEA electronic annotation

Associated genes (2):
- itpr1.L (inositol 1,4,5-trisphosphate receptor type 1 L homeolog): implicated via orthology, IEA based on ITPR1 (Hsa)
- itpr1.S (inositol 1,4,5-trisphosphate receptor type 1 S homeolog): implicated via orthology, IEA based on ITPR1 (Hsa)

Disease: Gillespie syndrome
A syndrome characterized by iris hypoplasia, congenital hypotonia, cerebellar hypoplasia, variably cognitive impairment, and ataxia that has material basis in heterozygous, homozygous, or compound heterozygous mutation in the ITPR1 gene on chromosome 3p26.1.
Identifier: DOID:0111578
Synonyms: aniridia, cerebellar ataxia, and mental deficiency; aniridia, cerebellar ataxia, and mental retardation; aniridia-cerebellar ataxia-intellectual disability syndrome; aniridia, cerebellar ataxia, mental deficiency; GLSP; partial aniridia-cerebellar ataxia-mental retardation
Parent terms: is a autosomal genetic disease; is a cerebellar ataxia; is a intellectual disability; is a aniridia; is a syndrome
